Organism: Homo sapiens
Source: Enrichr library GeDiPNet 2023
Set type: genes associated with a disease
Resource: http://gedipnet.bicnirrh.res.in/

Genes (18):
FLI1, VAV2, FMNL2, SPSB2, MED13L, DOCK9, PITX2, LINC02422, LRRC23, TSPAN10, DNAH5, NPLOC4, VAX2, ADAMTS8, HERC2, SMAD3, PDGFRA, CASC15

Gene list: Corneal Astigmatism
